Phenotype: increased liver iron level
Species: Mus musculus
Database: Mouse Genome Informatics, Mammalian Phenotype annotations of single-gene genotypes
Description: increase in the amount of iron present in the liver tissue
Identifier: MP:0008807
Synonyms: increased hepatic iron level; increased hepatic iron load; increased liver iron load; liver iron deposits
Parent terms: is a abnormal liver iron level

Genes whose perturbation gives this phenotype (29):
- Steap3 (STEAP family member 3): Steap3<tm1.1Mdf>/Steap3<tm1.1Mdf> PMID:16227996; Steap3<fred>/Steap3<fred> PMID:18955558
- Trib1 (tribbles pseudokinase 1): Trib1<tm1Aki>/Trib1<tm1Aki> PMID:23515163
- Fdxr (ferredoxin reductase): Fdxr<tm1Xch>/Fdxr<+> PMID:28747430
- Hjv (hemojuvelin BMP co-receptor): Hjv<tm1Nca>/Hjv<tm1Nca> PMID:16075059; Hjv<tm1Arbr>/Hjv<tm1Arbr> PMID:16075058; Hjv<tm1Nca>/Hjv<tm1Nca> PMID:20200349; 1 more
- Ireb2 (iron responsive element binding protein 2): Ireb2<tm1Roua>/Ireb2<tm1Roua> PMID:11175792; Ireb2<tm1Mwh>/Ireb2<tm1Mwh> PMID:15956281; Ireb2<tm1.2Mwh>/Ireb2<tm1.2Mwh> PMID:16283625; 2 more
- Cckbr (cholecystokinin B receptor): Cckbr<tm1Tom>/Cckbr<tm1Tom> PMID:18755804
- Slc40a1 (solute carrier family 40 (iron-regulated transporter), member 1): Slc40a1<ffe>/Slc40a1<+> PMID:17289807; Slc40a1<Pcm>/Slc40a1<Pcm> PMID:15084469; Slc40a1<tm1.1Mmfe>/Slc40a1<tm1.1Mmfe> PMID:25100063; 1 more
- Spta1 (spectrin alpha, erythrocytic 1): Spta1<sph-3J>/Spta1<sph-3J> PMID:20056793; Spta1<sph-4J>/Spta1<sph-4J> PMID:20056793; Spta1<sph>/Spta1<sph> PMID:9373273
- Hk1 (hexokinase 1): Hk1<dea>/Hk1<dea> PMID:11783948
- Nfe2l2 (nuclear factor, erythroid derived 2, like 2): Nfe2l2<tm1Mym>/Nfe2l2<tm1Mym> PMID:15265007
- Gt(ROSA)26Sor (gene trap ROSA 26, Philippe Soriano): Gt(ROSA)26Sor<tm1(Tfrc*)Nca>/Gt(ROSA)26Sor<tm1(Tfrc*)Nca> PMID:18316026; Gt(ROSA)26Sor<tm1.1(Aco1*)Mwh>/Gt(ROSA)26Sor<tm1.1(Aco1*)Mwh> PMID:23455710
- Slc11a2 (solute carrier family 11 (proton-coupled divalent metal ion transporters), member 2): Slc11a2<mk>/Slc11a2<mk> PMID:15849611
- Klf1 (Kruppel-like transcription factor 1 (erythroid)): Klf1<Nan>/Klf1<+>
- Slc48a1 (solute carrier family 48 (heme transporter), member 1): Slc48a1<em1Ih>/Slc48a1<em1Ih> PMID:31571584
- Hfe (homeostatic iron regulator): Hfe<tm2Nca>/Hfe<tm2Nca> PMID:10791995; Hfe<tm2Nca>/Hfe<+> PMID:10791995; Hfe<tm1.1Nca>/Hfe<tm1.1Nca> PMID:10791995; 8 more
- Prkag1 (protein kinase, AMP-activated, gamma 1 non-catalytic subunit): Prkag1<tm1.2Mfor>/Prkag1<tm1.2Mfor> PMID:20881209
- Tfr2 (transferrin receptor 2): Tfr2<tm1Slu>/Tfr2<tm1Slu> PMID:12134060; Tfr2<tm1.1Nsub>/Tfr2<tm1.1Nsub> PMID:15951546; Tfr2<tm1.1Anro>/Tfr2<tm1.1Anro> PMID:20179178; 1 more
- Cp (ceruloplasmin): Cp<tm1Hrs>/Cp<tm1Hrs> PMID:10485908; Cp<tm1Yos>/Cp<tm1Yos> PMID:12393173; Cp<tm1Samd>/Cp<tm1Samd> PMID:12151537; 1 more
- Ndfip2 (Nedd4 family interacting protein 2): Ndfip2<tm1a(EUCOMM)Hmgu>/Ndfip2<tm1a(EUCOMM)Hmgu> PMID:27048792
- Hamp (hepcidin antimicrobial peptide): Hamp<tm2.1Svl>/Hamp<tm2.1Svl> PMID:24646470
- Epb41 (erythrocyte membrane protein band 4.1): Epb41<tm1Cnby>/Epb41<tm1Cnby> PMID:9927493
- Add2 (adducin 2): Add2<tm1Llp>/Add2<tm1Llp> PMID:10485892
- Bcs1l (BCS1 homolog, ubiquinol-cytochrome c reductase complex chaperone): Bcs1l<tm1.1Levp>/Bcs1l<tm1.1Levp> PMID:21274865
- Hyal2 (hyaluronoglucosaminidase 2): Hyal2<tm1.1Bfla>/Hyal2<tm1.1Bfla> PMID:18772348
- Glmp (glycosylated lysosomal membrane protein): Glmp<Gt(P084H04)Wrst>/Glmp<Gt(P084H04)Wrst> PMID:24487409
- Hbb (hemoglobin beta chain complex): Hbb<tm2Unc>/Hbb<+> PMID:9490703; Hbb<tm1.1(HBG1,HBB*)Ryan>/Hbb<+> PMID:19098001
- Tet1 (tet methylcytosine dioxygenase 1): Tet1<tm1.1Gxu>/Tet1<tm1.1Gxu> PMID:33895792
- Ltf (lactotransferrin): Ltf<tm1Omc>/Ltf<tm1Omc> PMID:12482971
- Ank1 (ankyrin 1, erythroid): Ank1<nb>/Ank1<nb> PMID:1391963; Ank1<Rbc2>/Ank1<Rbc2> PMID:19179303; Ank1<ity16>/Ank1<ity16> PMID:23390527; 1 more
